# NONHSAG048207

Organism: Homo sapiens
Source: miEAA, NPInter mature

microRNAs (51):
- hsa-miR-302b-3p
- hsa-miR-218-1-3p
- hsa-miR-30b-3p
- hsa-miR-31-5p
- hsa-miR-520f-3p
- hsa-miR-33a-3p
- hsa-miR-302e
- hsa-miR-520b-3p
- hsa-miR-302a-3p
- hsa-miR-20b-3p
- hsa-miR-7-2-3p
- hsa-miR-33b-3p
- hsa-miR-520a-5p
- hsa-miR-5590-3p
- hsa-miR-520d-5p
- hsa-miR-377-3p
- hsa-miR-106a-3p
- hsa-miR-10a-3p
- hsa-miR-132-3p
- hsa-miR-372-3p
- hsa-miR-216a-3p
- hsa-miR-302d-3p
- hsa-miR-532-3p
- hsa-miR-494-3p
- hsa-miR-373-3p
- hsa-miR-365b-3p
- hsa-miR-6835-3p
- hsa-miR-379-3p
- hsa-miR-495-3p
- hsa-miR-138-2-3p
- hsa-miR-27b-3p
- hsa-miR-10b-3p
- hsa-miR-30d-3p
- hsa-miR-217-5p
- hsa-miR-3529-5p
- hsa-miR-433-3p
- hsa-miR-3681-3p
- hsa-miR-30e-3p
- hsa-miR-454-3p
- hsa-miR-328-3p
- hsa-miR-365a-3p
- hsa-miR-520c-3p
- hsa-miR-301a-3p
- hsa-miR-212-5p
- hsa-miR-5688
- hsa-miR-520e-3p
- hsa-miR-4644
- hsa-miR-196b-3p
- hsa-miR-346
- hsa-miR-4295
- hsa-miR-339-5p
